Organism: Homo sapiens
Source: DSigDB
Evidence: approved drug, ChEMBL activity

Targets (1):
- KDM4E (lysine demethylase 4E): Potency 25118.9 nM

Compound: hydroflumethiazide
